# Subacute sclerosing panencephalitis

Organism: Homo sapiens
Source: miEAA, MNDR precursor

microRNAs (2):
hsa-mir-155, hsa-mir-146a
